CMG helicase complex
Homo sapiens, HGNC gene groups

The CMG (Cdc45-MCM-GINS) complex is the eukaryotic replicative helicase, the enzyme that unwinds double-stranded DNA at replication forks. References: PMID:28094588, PMID:23412083, PMID:28501329.

Identifier: HGNC group 1999
Child terms with annotated genes: GINS complex (GINS) (4); minichromosome maintenance 2-7 complex (6)

Members (1):
- CDC45 (cell division cycle 45)

Further genes annotated to more specific terms (10):
- GINS1 (GINS complex subunit 1)
- GINS2 (GINS complex subunit 2)
- MCM3 (minichromosome maintenance complex component 3)
- MCM5 (minichromosome maintenance complex component 5)
- MCM7 (minichromosome maintenance complex component 7)
- MCM6 (minichromosome maintenance complex component 6)
- MCM2 (minichromosome maintenance complex component 2)
- GINS3 (GINS complex subunit 3)
- GINS4 (GINS complex subunit 4)
- MCM4 (minichromosome maintenance complex component 4)
